Gene list: Sacral Chordoma
Species: Homo sapiens
Database: Harmonizome dataset DisGeNET Gene-Disease Associations
Link: https://www.disgenet.org/browser/0/1/0/C4331269
Set type: disease
Association: gene-disease associations curated from genetic association studies
Measurement: genetic association by data aggregation from genome-wide association and other genetic association studies

Genes (10):
TBC1D9, MDM4, IL33R, HIF1A, ABCC1, MTAP, MSH3, AR, CDKN2B, ABCB1
